cis-regulatory region sequence-specific DNA binding
Aspergillus nidulans FGSC A4, Gene Ontology annotations

Binding to a specific upstream regulatory DNA sequence (transcription factor recognition sequence or binding site, located in cis relative to the transcription start site (i.e., on the same strand of DNA) of a gene transcribed by some RNA polymerase. Cis-regulatory sites are often referred to as a sequence motifs, enhancers, or silencers.

Identifier: GO:0000987
Parent terms: is a transcription cis-regulatory region binding
Child terms with annotated genes: RNA polymerase II cis-regulatory region sequence-specific DNA binding (106); RNA polymerase III cis-regulatory region sequence-specific DNA binding (3)
Aspect: molecular function
Evidence codes: IBA biological aspect of ancestor

Genes annotated directly: enables, IBA (4):
ANIA_02933, ANIA_07580, brlA, sebA

Further genes annotated to more specific terms (109):
abaA, ace1, ace2, amdX, ANIA_00333, ANIA_00486, ANIA_00825, ANIA_00885, ANIA_01265, ANIA_01298, ANIA_01518, ANIA_01641, ANIA_01812, ANIA_01820, ANIA_01924, ANIA_01962, ANIA_01997, ANIA_02009, ANIA_02020, ANIA_02270, ANIA_02296, ANIA_02553, ANIA_02811, ANIA_02854, ANIA_03050,
ANIA_03116, ANIA_03154, ANIA_03217, ANIA_03269, ANIA_03369, ANIA_03549, ANIA_03637, ANIA_03667, ANIA_04013, ANIA_04263, ANIA_04343, ANIA_04521, ANIA_04527, ANIA_04720, ANIA_04785, ANIA_04878, ANIA_04949, ANIA_05003, ANIA_05118, ANIA_05218, ANIA_05405, ANIA_05431, ANIA_05476, ANIA_05583, ANIA_05659,
ANIA_05966, ANIA_06221, ANIA_06295, ANIA_06396, ANIA_06430, ANIA_06446, ANIA_06503, ANIA_06575, ANIA_06715, ANIA_06733, ANIA_06832, ANIA_06998, ANIA_07118, ANIA_07170, ANIA_07332, ANIA_07661, ANIA_08035, ANIA_08092, ANIA_08111, ANIA_08271, ANIA_08357, ANIA_08377, ANIA_08391, ANIA_08643, ANIA_08663,
ANIA_08735, ANIA_08858, ANIA_09047, ANIA_09328, ANIA_09538, ANIA_10132, ANIA_10334, ANIA_10543, ANIA_10679, ANIA_11003, ANIA_11112, ANIA_11118, ANIA_11212, ANIA_11793, apdR, areA, asqA, atfA, atfB, basR, cpcA, creA, crzA, flbD, hapE,
htz1, hxnR, mac1, MAT2, napA, rlmA, sreA, srrA, znfA
